Relations of Homo sapiens MTMR1 in curated interaction databases, through Pathway Commons

MTMR1 interacts with ACTA1 (BioGRID) [PMID 35831314]; ACTB (BioGRID) [PMID 34079125]; ATF2 (BIND) [PMID 15546613]; AURKB (BioGRID) [PMID 23443559]; BAP1 (BioGRID) [PMID 35446349]; BEX4 (BioGRID) [PMID 33961781]; BPNT1 (BioGRID) [PMID 35271311]; CASS4 (IntAct) [PMID 31413325]; CAV1 (BioGRID) [PMID 34079125]; CD6 (BioGRID) [PMID 33961781]; CDC42 (BioGRID) [PMID 31871319]; CEP250 (BioGRID) [PMID 23443559]; CRYL1 (BioGRID) [PMID 33961781]; CSNK2A1 (BioGRID) [PMID 35271311]; CSNK2A2 (BioGRID) [PMID 35271311]; CTCF (BIND) [PMID 15669143]; CXADR (BioGRID) [PMID 34079125]; CXCR6 (BioGRID) [PMID 25659891]; DCAF1 (BioGRID) [PMID 35271311]; DLG1 (IntAct) [PMID 29144123, 30126976]; DNAJC5 (BioGRID) [PMID 33957083]; DUSP16 (BioGRID) [PMID 33961781]; E2F1 (BIND) [PMID 11799066, 11799067]; E2F2 (BIND) [PMID 11799066]; E2F3 (BIND) [PMID 11799066].
MTMR1 interacts with E2F4 (BIND) [PMID 11799066, 11799067, 15525513, 15782160]; EAPP (BioGRID) [PMID 25659891]; EFNB1 (BioGRID) [PMID 33961781]; EFNB2 (IntAct/BioGRID) [PMID 26186194, 28514442, 33961781]; EFNB3 (BioGRID) [PMID 33961781]; ERBB3 (IntAct/BioGRID) [PMID 28065597]; EZR (IntAct/BioGRID) [PMID 29568061]; FBXW11 (BioGRID) [PMID 25515538]; FEM1A (BioGRID) [PMID 33961781]; FOS (IntAct/BioGRID) [PMID 25609649]; FTL (BioGRID) [PMID 33961781]; GMNN (IntAct/BioGRID) [PMID 28514442, 33961781, 35271311]; H3-3A (BIND) [PMID 15669143]; H3-3B (BIND) [PMID 15669143]; HAVCR2 (IntAct/BioGRID) [PMID 28514442, 33961781]; HCST (BioGRID) [PMID 33961781]; HRAS (BioGRID) [PMID 30639242]; IGFBP3 (BioGRID) [PMID 33961781]; IGFL3 (BioGRID) [PMID 33961781]; IQCJ-SCHIP1 (BioGRID) [PMID 33961781]; JUN (BIND) [PMID 15546613]; KRAS (BioGRID) [PMID 34079125]; LAMP1 (BioGRID) [PMID 34079125]; LARP1 (BioGRID) [PMID 35831314]; LIPC (IntAct/BioGRID) [PMID 28514442, 33961781].
MTMR1 interacts with LRRC4C (IntAct/BioGRID) [PMID 28514442, 33961781]; LYN (BioGRID) [PMID 34079125]; MAPT (IntAct) [PMID 35063084]; MARCKS (BioGRID) [PMID 34079125]; MTMR2 (IntAct/BioGRID) [PMID 25659891, 27432908, 27880917, 28675297, 35271311]; MTMR9 (BioGRID) [PMID 33961781]; NAA11 (BioGRID) [PMID 33961781]; NADK (BioGRID) [PMID 35271311]; NDUFB10 (BioGRID) [PMID 35271311]; NEMF (BioGRID) [PMID 25659891]; NPEPPS (BioGRID) [PMID 25659891]; NRAS (BioGRID) [PMID 30639242]; NSUN5P1 (BioGRID) [PMID 33961781]; PI15 (BioGRID) [PMID 33961781]; PIP4K2A (IntAct/BioGRID) [PMID 28514442, 33961781]; PIPSL (BioGRID) [PMID 33961781]; PLEKHG7 (BioGRID) [PMID 33961781]; PNMA2 (BioGRID) [PMID 33961781]; POLR2A (BIND) [PMID 15899964]; PPP4R1L (BioGRID) [PMID 33961781]; PRNP (BioGRID) [PMID 36543142]; PSMC2 (IntAct/BioGRID) [PMID 26186194, 28514442, 33961781]; PTK7 (IntAct/BioGRID) [PMID 28065597]; RAB35 (BioGRID) [PMID 34079125]; RAB6B (IntAct/BioGRID) [PMID 28514442, 33961781].
MTMR1 interacts with RAC1 (BioGRID) [PMID 31871319]; RAC2 (BioGRID) [PMID 31871319]; RAC3 (BioGRID) [PMID 31871319]; RBL1 (BIND) [PMID 11799066]; RBL2 (BIND) [PMID 11799066, 15525513]; RHOA (BioGRID) [PMID 31871319]; RHOB (BioGRID) [PMID 31871319, 34079125]; RHOD (BioGRID) [PMID 31871319]; RHOF (BioGRID) [PMID 31871319]; RHOG (BioGRID) [PMID 31871319]; RHOH (BioGRID) [PMID 31871319]; RHOJ (BioGRID) [PMID 31871319]; RHOQ (BioGRID) [PMID 31871319]; RHOU (BioGRID) [PMID 31871319]; RND1 (BioGRID) [PMID 31871319]; RND2 (BioGRID) [PMID 31871319]; RND3 (BioGRID) [PMID 31871319]; ROR2 (IntAct/BioGRID) [PMID 28065597]; RPGR (IntAct/BioGRID) [PMID 28514442, 33961781]; RPS6KA2 (BioGRID) [PMID 31678930]; S100A2 (BioGRID) [PMID 33961781]; SBF1 (IntAct/BioGRID) [PMID 25659891, 27432908, 27880917, 35271311]; SBF2 (IntAct/BioGRID) [PMID 25659891, 27880917, 35271311]; SCHIP1 (BioGRID) [PMID 33961781]; SELE (IntAct/BioGRID) [PMID 28514442, 33961781].
MTMR1 interacts with SKAP1 (IntAct/BioGRID) [PMID 26186194, 28514442, 33961781]; SLC31A1 (BioGRID) [PMID 33961781]; SLC4A1AP (IntAct/BioGRID) [PMID 25659891, 27880917]; STRA6 (BioGRID) [PMID 33961781]; SULT1C4 (BioGRID) [PMID 33961781]; TAF1 (BIND) [PMID 15899964]; TJP2 (BioGRID) [PMID 34079125]; TMEM52B (IntAct/BioGRID) [PMID 28514442, 33961781]; TRIM10 (IntAct/BioGRID) [PMID 26186194, 28514442, 33961781]; TRIM17 (BioGRID) [PMID 33961781]; TRIM67 (BioGRID) [PMID 36215168]; TUBGCP3 (BioGRID) [PMID 23443559]; USP9X (BioGRID) [PMID 35271311]; WDR5 (BioGRID) [PMID 33472061]; ZNHIT1 (BioGRID) [PMID 25659891].